Organism: Aspergillus nidulans FGSC A4
Source: Gene Ontology annotations
Aspect: biological process
Evidence codes: IBA biological aspect of ancestor

Genes annotated directly (2):
- ANIA_04843 (oligo-1,6-glucosidase agdG): involved in, IBA
- ANIA_10420 (glycoside hydrolase family 13 protein): involved in, IBA

GO term: maltose catabolic process
The chemical reactions and pathways resulting in the breakdown of the disaccharide maltose (4-O-alpha-D-glucopyranosyl-D-glucopyranose).
Identifier: GO:0000025
Synonyms: malt sugar catabolic process; malt sugar catabolism; maltose breakdown; maltose degradation
Parent terms: is a maltose metabolic process; is a disaccharide catabolic process
